Organism: Homo sapiens
Source: Harmonizome dataset GO Molecular Function Annotations 2025
Set type: molecular function
Association: gene-molecular function associations from curated gene annotations
Measurement: association by literature curation

Genes (10):
CYBA, CYBB, DUOX1, DUOX2, NANOS3, NCF1, NOX1, NOX3, NOX4, NOX5

Gene set: superoxide-generating NAD(P)H oxidase activity
Link: http://amigo.geneontology.org/amigo/term/GO:0016175
